anthranilate phosphoribosyltransferase activity
Escherichia coli K-12, Gene Ontology annotations

Catalysis of the reaction: N-(5-phospho-beta-D-ribosyl)anthranilate + diphosphate = 5-phospho-alpha-D-ribose 1-diphosphate + anthranilate.

Identifier: GO:0004048
Parent terms: is a pentosyltransferase activity
Aspect: molecular function
Evidence codes: EXP inferred from experiment; IBA biological aspect of ancestor; IDA direct assay; IEA electronic annotation

Genes annotated directly (2):
- trpD (anthranilate synthase subunit TrpD): enables, IDA PMID:2428387; EXP PMID:4567790; IDA PMID:4886290; IEA; 1 more
- ybiB (nonspecific DNA-binding protein YbiB): enables, IEA
